GO term: actin filament organization
Species: Homo sapiens
Database: Gene Ontology annotations
Description: A process that is carried out at the cellular level which results in the assembly, arrangement of constituent parts, or disassembly of cytoskeletal structures comprising actin filaments. Includes processes that control the spatial distribution of actin filaments, such as organizing filaments into meshworks, bundles, or other structures, as by cross-linking.
Identifier: GO:0007015
Synonyms: actin filament organisation
Parent terms: is a supramolecular fiber organization; part of actin cytoskeleton organization
Child terms with annotated genes: actin polymerization or depolymerization (55); skeletal muscle thin filament assembly (6); actin nucleation (28); actin filament network formation (13); actin crosslink formation (14); actin filament bundle organization (65); cardiac muscle thin filament assembly (3); actin filament branching (1); actomyosin contractile ring assembly actin filament organization (4)
Aspect: biological process
Evidence codes: IBA biological aspect of ancestor; IDA direct assay; IEA electronic annotation; IGI genetic interaction; IMP mutant phenotype; ISS sequence or structural similarity; NAS non-traceable author statement; TAS traceable author statement

Genes annotated directly (47):
- ACTN1 (actinin alpha 1): involved in, IMP (occurs in megakaryocyte) PMID:23434115
- ALDOA (aldolase, fructose-bisphosphate A): involved in, TAS PMID:1008835
- AQP2 (aquaporin 2): involved in, IMP PMID:32176498
- AQP5-AS1 (AQP5 and AQP2 antisense RNA 2): involved in, IMP PMID:32176498
- ARAP1 (ArfGAP with RhoGAP domain, ankyrin repeat and PH domain 1): involved in, TAS PMID:11804590
- ARHGAP12 (Rho GTPase activating protein 12): involved in, IMP PMID:26465210
- ARHGAP25 (Rho GTPase activating protein 25): involved in, IMP PMID:26465210; IBA
- ARHGEF12 (Rho guanine nucleotide exchange factor 12): involved in, NAS PMID:29467281
- ARHGEF2 (Rho/Rac guanine nucleotide exchange factor 2): involved in, IMP PMID:9857026; IBA
- AVIL (advillin): involved in, IMP PMID:29058690; IEA
- BCAR1 (BCAR1 scaffold protein, Cas family member): involved in, IDA PMID:16105984
- BIN3 (bridging integrator 3): involved in, NAS PMID:11274158
- CARMIL1 (capping protein regulator and myosin 1 linker 1): involved in, NAS PMID:19846667
- CD2AP (CD2 associated protein): involved in, IMP PMID:22891260; IBA
- CDC42 (cell division cycle 42): involved in, IMP PMID:26465210; IBA
- CDC42EP2 (CDC42 effector protein 2): involved in, NAS PMID:11035016
- CGNL1 (cingulin like 1): involved in, IMP PMID:22891260
- CLRN1 (clarin 1): acts upstream of or within, IDA PMID:19423712
- CORO7 (coronin 7): involved in, IBA; IEA
- DLG1 (discs large MAGUK scaffold protein 1): involved in, IDA PMID:14699157
- EMP2 (epithelial membrane protein 2): involved in, IDA PMID:19494199
- ERMN (ermin): involved in, IDA PMID:20934411; IEA; IBA
- EVL (Enah/Vasp-like): involved in, TAS PMID:9268706; IEA
- GIPC1 (GIPC PDZ domain containing family member 1): involved in, NAS PMID:29467281
- GSN (gelsolin): involved in, IGI with UniProtKB:P04578 (part of T cell) PMID:23575248
- HCLS1 (hematopoietic cell-specific Lyn substrate 1): involved in, IDA PMID:23001182
- INPPL1 (inositol polyphosphate phosphatase like 1): involved in, IMP PMID:15668240
- KASH5 (KASH domain containing 5): involved in, IBA; IEA
- MAD2L2 (mitotic arrest deficient 2 like 2): involved in, IMP PMID:19443654
- MYO1B (myosin IB): involved in, IMP (occurs in trans-Golgi network membrane) PMID:21666684; IBA; IEA
- MYO1F (myosin IF): involved in, IDA PMID:34301894; IBA
- MYO6 (myosin VI): involved in, NAS PMID:29467281; IBA
- PLA2G1B (phospholipase A2 group IB): involved in, TAS PMID:9886417
- POF1B (POF1B actin binding protein): involved in, IMP PMID:21940798; IBA
- RAC1 (Rac family small GTPase 1): involved in, IMP PMID:22796473; IBA
- RAC2 (Rac family small GTPase 2): involved in, IMP (occurs in neutrophil) PMID:21167572; IBA
- RHOF (ras homolog family member F, filopodia associated): involved in, IDA PMID:11084341; IBA; IEA
- RND1 (Rho family GTPase 1): involved in, IDA PMID:11095956; IDA PMID:9531558; IBA
- SETD3 (SET domain containing 3, actin N3(tau)-histidine methyltransferase): involved in, IDA PMID:30526847; IDA PMID:30626964; IDA PMID:30785395; IEA
- SH3BP1 (SH3 domain binding protein 1): involved in, IMP PMID:22891260; IMP PMID:26465210
- SH3BP4 (SH3 domain binding protein 4): involved in, NAS PMID:29467281
- SHROOM4 (shroom family member 4): involved in, ISS; IBA
- SPTA1 (spectrin alpha, erythrocytic 1): involved in, TAS PMID:1634521
- TRPV4 (transient receptor potential cation channel subfamily V member 4): involved in, ISS; IBA; IEA
- WHAMM (WASP homolog associated with actin, golgi membranes and microtubules): involved in, IDA PMID:18614018; IMP PMID:23087206
- XIRP1 (xin actin binding repeat containing 1): involved in, IMP PMID:15454575; IBA
- ZBED3 (zinc finger BED-type containing 3): involved in, ISS; IEA

Genes annotated directly: involved in, IBA (71):
TMOD3, CORO1A, RND3, TMOD1, SHROOM2, MYO1A, TMOD4, RHOQ, MYO1E, RHOH, HIP1, CNN2, TRPV3, MYO7B, FHOD3, MARCKS, LMOD1, ELMO1, CNN3, MARCKSL1, ARHGAP36, MYO1D, RHOG, PPP1R9B, MYO1C,
MYO5C, ARHGAP6, SHROOM3, SH3KBP1, MYO15A, RHOC, RHOBTB2, CORO1B, RHOBTB1, CAP1, MYO7A, TAGLN3, LMOD3, PPP1R9A, CORO2B, ELMO3, CORO6, RHOJ, ACTC1, TPM2, RAC3, TMOD2, MYO1H, RND2, TPM1,
HIP1R, MYO5B, TPM4, MYO1G, MYO5A, LMOD2, ELMO2, RHOU, MNMIP1, CORO1C, SAMD14, MYO19, XIRP2, TPM3, FHOD1, RHOB, RHOV, CORO2A, CAP2, TAGLN2, CNN1

Genes annotated directly: involved in, ISS (7):
- NLRP5 (NLR family pyrin domain containing 5)
- RUFY3 (RUN and FYVE domain containing 3)
- DBN1 (drebrin 1)
- DSG3 (desmoglein 3)
- KHDC3L (KH domain containing 3 like, subcortical maternal complex member)
- TLE6 (TLE family member 6, subcortical maternal complex member)
- OOEP (oocyte expressed protein)

Genes annotated directly: involved in, IEA (19):
- BRK1 (BRICK1 subunit of SCAR/WAVE actin nucleating complex)
- CAPZA3 (capping actin protein of muscle Z-line subunit alpha 3)
- CCL11 (C-C motif chemokine ligand 11)
- FSCN1 (fascin actin-bundling protein 1)
- FSCN2 (fascin actin-bundling protein 2, retinal)
- FSCN3 (fascin actin-bundling protein 3)
- KPTN (kaptin, actin binding protein)
- PACSIN1 (protein kinase C and casein kinase substrate in neurons 1)
- PLEC (plectin)
- RHOD (ras homolog family member D)
- TMSB10 (thymosin beta 10)
- TMSB15A (thymosin beta 15A)
- TMSB15B (thymosin beta 15B)
- TMSB15C (thymosin beta 15C)
- TMSB4X (thymosin beta 4 X-linked)
- TMSB4Y (thymosin beta 4 Y-linked)
- VIL1 (villin 1)
- WAS (WASP actin nucleation promoting factor)
- WASL (WASP like actin nucleation promoting factor)

Complexes and other annotated entities (1):
- LIFT actin modulation complex: involved in, NAS PMID:29467281

Further genes annotated to more specific terms (131):
A0AAG2TVC3, ABI1, ABI2, ABL1, ACTA1, ACTR2, ACTR3, ADD1, ADD2, AIF1, AIF1L, ANG, ARPC1A, ARPC1B, ARPC2, ARPC3, ARPC4, ARPC5, ARPC5L, ARRB1, BAIAP2, BAIAP2L1, BAIAP2L2, BLOC1S6, CALD1,
CAPG, CARMIL2, CATIP, CFL1, CFL2, CNP, COBL, CUL3, DIAPH1, DIAPH2, DIAPH3, DMTN, DNM2, DPYSL3, DSTN, EEF1A1, EFHD2, ENAH, EPS8, ESPN, ESPNL, EZR, FAM107A, FAM171A1, FHDC1,
FLII, FLNA, FMN1, FMN2, GAS2, GAS2L1, GAS2L2, GAS2L3, GHRL, GHSR, HSP90B1, ILK, INF2, IQGAP1, IQGAP2, IQGAP3, ITGB5, JAK2, JMY, KCTD13, LCP1, LIMA1, LIMD2, LIMS1, LUZP1,
MAGEL2, MICAL1, MICAL2, MICAL3, MICALL2, MSRB1, MSRB2, MYL9, NEB, NEBL, NEDD9, NRAP, PARVA, PAWR, PDLIM1, PDXP, PHACTR1, PLS1, PLS3, PREX1, PROX1, RFLNA, RFLNB, RHOA, SCIN,
SHROOM1, SHTN1, SORBS1, SPIRE1, SPIRE2, SRC, SVIL, SWAP70, TCAP, TNFAIP1, TRIM27, TTC17, TTN, TWF1, TWF2, USH1C, VASP, VILL, WASF1, WASF3, WASH2P, WASH3P, WASH4P, WASH6P, WASHC1,
WASHC3, WASHC5, WDR1, WIPF1, WIPF3, ZYX
